Organism: Drosophila melanogaster
Source: FlyEnrichr library GO Biological Process GeneRIF Predicted zscore
Set type: genes predicted for the term from their co-expression with genes already linked to it

Genes (83):
- Acf (ATP-dependent chromatin assembly factor large subunit)
- ADD1 (ADD domain-containing protein 1)
- asp (abnormal spindle)
- Atg13 (Autophagy-related 13)
- bin3 (bicoid-interacting protein 3)
- Blm (Bloom syndrome helicase)
- Brca2 (BRCA2, DNA repair associated)
- BRWD3 (BRWD3)
- btz (barentsz)
- Capr (Caprin)
- Cenp-C (Centromeric protein-C)
- Chd1 (Chromodomain-helicase-DNA-binding protein 1)
- chif (chiffon)
- chm (chameau)
- CTCF (CTCF)
- CycE (Cyclin E)
- da (daughterless)
- dco (discs overgrown)
- dom (domino)
- dx (deltex)
- E(bx) (Enhancer of bithorax)
- E23 (Early gene at 23)
- east (enhanced adult sensory threshold)
- elg1 (enhanced level of genomic instability 1)
- fs(1)h (female sterile (1) homeotic)
- Fs(2)Ket (Female sterile (2) Ketel)
- G9a (G9a)
- Girdin (girdin)
- Gug (Grunge)
- gwl (greatwall)
- H (Hairless)
- hang (hangover)
- hop (hopscotch)
- Jarid2 (Jumonji, AT rich interactive domain 2)
- jub (Ajuba LIM protein)
- Kdm5 (Lysine demethylase 5)
- kis (kismet)
- lin (lines)
- lola (longitudinals lacking)
- mask (multiple ankyrin repeats single KH domain)
- Mi-2 (Mi-2)
- mnb (minibrain)
- msl-1 (male-specific lethal 1)
- Mgtor (Megator)
- mus101 (mutagen-sensitive 101)
- nito (spenito)
- Nop60B (Nucleolar protein at 60B)
- Nup153 (Nucleoporin 153kD)
- Nup358 (Nucleoporin 358kD)
- osa (osa)
- otu (ovarian tumor)
- ovo (ovo)
- Pcl (Polycomblike)
- PolD1 (DNA polymerase delta subunit 1)
- Polr2A (RNA polymerase II subunit A)
- Ranbp21 (Ranbp21)
- raptor (raptor)
- rictor (rapamycin-insensitive companion of Tor)
- rig (rigor mortis)
- rin (rasputin)
- rno (rhinoceros)
- Rok (Rho kinase)
- Sas-4 (Spindle assembly abnormal 4)
- Scm (Sex comb on midleg)
- Sec16 (Secretory 16)
- Set8 (SET domain containing 8)
- skd (skuld)
- sl (small wing)
- slpr (slipper)
- smg (smaug)
- spd-2 (spindle defective 2)
- srl (spargel)
- ssp2 (short spindle 2)
- stg (string)
- stx (stuxnet)
- Tlk (Tousled-like kinase)
- Ubr3 (Ubr3 ubiquitin ligase)
- vas (vasa)
- wisp (wispy)
- woc (without children)
- wts (warts)
- yem (yemanuclein)
- zld (zelda)

Set: androgen metabolic process (GO:0008209)
